GCSH (Homo sapiens): relations recorded in curated interaction databases

GCSH interacts with ACO2 (BioGRID) [PMID 31536960]; ACSF2 (BioGRID) [PMID 31536960]; ADPRS (BioGRID) [PMID 31536960]; ARCN1 (BioGRID) [PMID 31536960]; CIDEB (IntAct/BioGRID) [PMID 32296183]; CLIC1 (BioGRID) [PMID 31536960]; CLIC4 (BioGRID) [PMID 31536960]; CMPK1 (BioGRID) [PMID 31536960]; COA7 (BioGRID) [PMID 31536960]; CPOX (BioGRID) [PMID 31536960]; ENO1 (BioGRID) [PMID 31536960]; FDX1 (BioGRID) [PMID 31536960]; FDX2 (BioGRID) [PMID 31536960]; FEN1 (BioGRID) [PMID 31536960]; GLDC (BioGRID) [PMID 33961781]; GLOD4 (BioGRID) [PMID 31536960]; GNB2 (BioGRID) [PMID 33961781]; GPI (BioGRID) [PMID 31536960]; GRHPR (BioGRID) [PMID 31536960]; GSTO1 (BioGRID) [PMID 31536960]; GSTP1 (BioGRID) [PMID 31536960]; HDHD3 (BioGRID) [PMID 31536960]; HINT2 (BioGRID) [PMID 31536960]; HOOK3 (BioGRID) [PMID 35831314]; IDH2 (BioGRID) [PMID 31536960].
GCSH interacts with IGF2BP3 (BioGRID) [PMID 35271311]; ING5 (IntAct/BioGRID/HPRD) [PMID 16169070]; LIAS (BioGRID) [PMID 33961781]; MAGEA11 (IntAct/BioGRID) [PMID 32296183]; MAGEA6 (IntAct/BioGRID) [PMID 32296183]; MED11 (IntAct/BioGRID) [PMID 32296183]; MGME1 (BioGRID) [PMID 33961781]; MIS18A (IntAct/BioGRID) [PMID 32296183]; MMGT1 (BioGRID) [PMID 35271311]; NDUFAB1 (BioGRID) [PMID 31536960]; NENF (BioGRID) [PMID 31536960]; NMI (IntAct/BioGRID/HPRD) [PMID 16189514, 25416956, 32296183]; NUDT9 (BioGRID) [PMID 31536960]; PARK7 (BioGRID) [PMID 31536960]; PAXX (BioGRID) [PMID 33961781]; PDP1 (BioGRID) [PMID 31536960]; PGLS (BioGRID) [PMID 31536960]; PGM1 (BioGRID) [PMID 31536960]; PRDX6 (BioGRID) [PMID 31536960]; PSMA1 (BioGRID) [PMID 26344197]; PSMB5 (BioGRID) [PMID 26344197]; PSMD5 (BioGRID) [PMID 26344197]; RHBDD2 (IntAct/BioGRID) [PMID 32296183]; SFI1 (BioGRID) [PMID 25416956]; SOD1 (BioGRID) [PMID 31536960].
GCSH interacts with SUCLG1 (BioGRID) [PMID 31536960]; TMEM192 (BioGRID) [PMID 33545068]; TPI1 (BioGRID) [PMID 31536960]; TXNL1 (BioGRID) [PMID 31536960]; UCHL1 (BioGRID) [PMID 31536960]; XPOT (BioGRID) [PMID 26344197]; ZBTB16 (IntAct/BioGRID/HPRD) [PMID 16169070].